Disease: Periventricular Nodular Heterotopia
Species: Homo sapiens
Database: DisGeNET, curated associations
UMLS: C1868720
Class: Disease or Syndrome

Associated genes (7):
- ERMARD (ER membrane associated RNA degradation): score 0.72; CTD, GENOMICS_ENGLAND, ORPHANET; 1 papers
- FLNA (filamin A): score 0.70; CTD; 2 papers
- ARFGEF2 (ARF guanine nucleotide exchange factor 2): score 0.68; GENOMICS_ENGLAND, ORPHANET; 2 papers
- NEDD4L (NEDD4 like E3 ubiquitin protein ligase): score 0.64; CTD, ORPHANET; 1 papers
- MAP1B (microtubule associated protein 1B): score 0.42; ORPHANET; 1 papers
- ARF1 (ARF GTPase 1): score 0.41; ORPHANET; 1 papers
- TMTC3 (transmembrane O-mannosyltransferase targeting cadherins 3): score 0.41; ORPHANET; 1 papers
